Organism: Candida albicans SC5314
Source: Gene Ontology annotations
Aspect: biological process
Evidence codes: IEA electronic annotation

Genes annotated directly (1):
- GSC1 (1,3-beta-glucan synthase): acts upstream of or within, IEA

GO term: secondary cell septum biogenesis
A cellular process that results in the biosynthesis of constituent macromolecules, assembly, and arrangement of constituent parts of a secondary cell septum following nuclear division.
Identifier: GO:1990344
Parent terms: is a cellular component biogenesis; is a mitotic cytokinetic process; part of mitotic division septum assembly
